Set: LPAR1
Species: Homo sapiens
Database: Enrichr library BioPlex 2017
Set type: proteins that physically interact with the named protein or belong to its complex
Resource: http://bioplex.hms.harvard.edu/

Genes (100):
LMBR1, BRI3BP, C3AR1, STX7, TMEM161B, ELOVL2, RTN2, CERS2, RMND1, MFSD12, TMEM164, ITPR2, EXTL3, OCIAD1, EMC8, TYRO3, XYLT2, GPRC5B, GPR137, TMEM120B, ACP2, CKAP4, ATP5PB, PIGO, NDUFAF1,
LNPK, SERINC1, ADCY6, REEP6, CSGALNACT2, REEP4, STX8, SLC7A3, LGALS3, GPR21, GPHRA, TESC, ECSIT, SCAP, SCAMP2, ZDHHC17, NDUFB5, MT-ND4, GPRC5C, ARL6IP5, MIMS2, MT-ATP8, CXCR4, FAM20B, SACM1L,
TMEM223, COL1A1, FITM2, FAM241A, ATP2B4, TPCN1, CERS4, TMEM186, PEX13, SLC9A1, LYPD3, ABCB8, ZDHHC18, SLC61A1, NDUFB3, S1PR2, COLEC12, TSPAN3, GOLGA5, LPCAT3, ALG10, RNF170, RNF121, ERGIC2, ATP9A,
TTYH3, KTN1, MIA2, TMEM11, ENPP4, SELENOT, SLC39A10, SLC19A2, MFSD8, RETREG3, CMTM4, MRS2, MT-CO3, CERS6, FAM241B, TMEM87A, ADGRE5, ARL10, IPPK, ADGRL3, POMK, HACD2, GPR50, LEMD3, SLC35F2
